mesenchymal to epithelial transition involved in metanephric renal vesicle formation
Canis lupus familiaris, Gene Ontology annotations

A transition where a mesenchymal cell establishes apical/basolateral polarity,forms intercellular adhesive junctions, synthesizes basement membrane components and becomes an epithelial cell that will contribute to the shaping of the metanephric renal vesicle.

Identifier: GO:0072285
Parent terms: is a mesenchymal to epithelial transition involved in metanephros morphogenesis; part of metanephric renal vesicle formation
Aspect: biological process
Evidence codes: IEA electronic annotation

Genes annotated directly (1):
- SMO (smoothened, frizzled class receptor): involved in, IEA
